Organism: Arabidopsis thaliana
Source: Gene Ontology annotations
Aspect: molecular function
Evidence codes: IDA direct assay

Genes annotated directly (1):
- Cand2 (Protein of unknown function, transmembrane-40): enables, IDA PMID:29702752

GO term: melatonin binding
Binding to melatonin.
Identifier: GO:1904408
Parent terms: is a binding
